GO term: amine transport
Species: Sus scrofa
Database: Gene Ontology annotations
Description: The directed movement of amines, including polyamines, organic compounds containing one or more amino groups, into, out of or within a cell, or between cells, by means of some agent such as a transporter or pore.
Identifier: GO:0015837
Parent terms: is a nitrogen compound transport
Child terms with annotated genes: aminergic neurotransmitter loading into synaptic vesicle (2); methylammonium transport (2); ethanolamine transport (3)
Aspect: biological process
Evidence codes: IEA electronic annotation

Genes annotated directly (2):
- SLC22A16 (solute carrier family 22 member 16): involved in, IEA
- SLC22A2 (solute carrier family 22 member 2): involved in, IEA

Further genes annotated to more specific terms (7):
SLC18A1 FLVCR1 AQP8 RHAG SLC18A2 SLC44A2 FLVCR2
